Organism: Homo sapiens
Source: Probes & Drugs

Targets (26):
- ADRA1A (adrenoceptor alpha 1A): biochemical pActivity 9.74
- ADRA1B (adrenoceptor alpha 1B): inhibitor; biochemical pActivity 9.25
- ADRA1D (adrenoceptor alpha 1D): biochemical pActivity 9.74
- DRD1 (dopamine receptor D1): biochemical pActivity 8.65
- DRD2 (dopamine receptor D2): inhibitor; biochemical pActivity 9.43; cellular pActivity 9.17
- DRD3 (dopamine receptor D3): biochemical pActivity 8.52
- DRD4 (dopamine receptor D4): biochemical pActivity 9.4
- DRD5 (dopamine receptor D5): biochemical pActivity 8.52
- FTL (ferritin light chain): biochemical pActivity 4.9
- GMNN (geminin DNA replication inhibitor): biochemical pActivity 4.6
- HRH1 (histamine receptor H1): inhibitor; cellular pActivity 9.72
- HTR2A (5-hydroxytryptamine receptor 2A): biochemical pActivity 9.24
- HTR2B (5-hydroxytryptamine receptor 2B): biochemical pActivity 9.24
- HTR2C (5-hydroxytryptamine receptor 2C): biochemical pActivity 9.24
- HTR6 (5-hydroxytryptamine receptor 6): inhibitor; biochemical pActivity 8.66
- HTR7 (5-hydroxytryptamine receptor 7): biochemical pActivity 8.75
- KCNK9 (potassium two pore domain channel subfamily K member 9): cellular pActivity 4.13
- KMT2A (lysine methyltransferase 2A): biochemical pActivity 5.15
- LMNA (lamin A/C): biochemical pActivity 4.45
- MAPT (microtubule associated protein tau): biochemical pActivity 4.75
- MEN1 (menin 1): biochemical pActivity 5.15
- MTOR (mechanistic target of rapamycin kinase): cellular pActivity 4.73
- NFO: biochemical pActivity 5.05
- PMP22 (peripheral myelin protein 22): biochemical pActivity 4.47
- RAD52 (RAD52 DNA repair protein): biochemical pActivity 4.65
- TAAR1 (trace amine associated receptor 1): biochemical pActivity 6.31

Compound: CLOROTEPINE
